GO term: estradiol binding
Species: Macaca mulatta
Database: Gene Ontology annotations
Description: Binding to estradiol.
Identifier: GO:1903924
Parent terms: is a steroid binding
Aspect: molecular function
Evidence codes: IEA electronic annotation

Genes annotated directly (1):
- HSD17B1 (hydroxysteroid 17-beta dehydrogenase 1): enables, IEA
